Disease: Angelman syndrome due to imprinting defect in 15q11-q13
Species: Homo sapiens
Database: Orphanet rare diseases and associated genes
Identifier: ORPHA:411515
Parent terms: is a Angelman syndrome

Associated genes (3):
- UBE3A (ubiquitin protein ligase E3A): role in the phenotype, PMID:17347796 PMID:22670133 PMID:24876791
- ATP10A (ATPase phospholipid transporting 10A (putative)): role in the phenotype, PMID:11326269 PMID:17347796
- SNRPN (small nuclear ribonucleoprotein polypeptide N): role in the phenotype, PMID:17347796 PMID:22670133 PMID:24876791
